# tryptophan-tRNA ligase activity (GO:0004830)

Organism: Mus musculus
Source: miEAA, GO Annotations indirect mature

microRNAs (23):
mmu-miR-101a-3p, mmu-miR-101b-3p, mmu-miR-1187, mmu-miR-1188-5p, mmu-miR-128-3p, mmu-miR-224-5p, mmu-miR-27a-3p, mmu-miR-27b-3p, mmu-miR-3097-3p, mmu-miR-3102-5p, mmu-miR-329-3p, mmu-miR-362-3p, mmu-miR-466a-5p, mmu-miR-466d-5p, mmu-miR-466e-5p, mmu-miR-466g, mmu-miR-466i-5p, mmu-miR-466k, mmu-miR-466l-5p, mmu-miR-466p-5p, mmu-miR-541-5p, mmu-miR-717, mmu-miR-7b-5p
